Organism: Danio rerio
Source: FishEnrichr library GO Biological Process GeneRIF Predicted zscore
Set type: genes predicted for the term from their co-expression with genes already linked to it

Genes (43):
adgrg1, arl6ip1, atp6v0ca, cap1, cd180, cebpa, csf3a, cxcl8a, enpp1, entpd1, gpr132b, havcr1, il1b, il7r, inpp5d, irf7, kdm7aa, ly86, lyn, mafba, mmp13a.1, mmp25b, mpeg1.1, mpx, nod2,
pmaip1, ptmaa, ptpn6, rgs2, rhoaa, robo4, runx3, septin9b, slc7a7, socs1a, spi1b, tlr5a, tlr5b, tnfa, tnfrsf1a, trpv1, tspan36, wasb

Gene set: regulation of chemotaxis (GO:0050920)
